Intestine (part 2 of 2)
Homo sapiens, Enrichr library Jensen TISSUES

Set type: genes or proteins expressed in a tissue or cell type
Resource: http://tissues.jensenlab.org/

Genes, continued:
MSN TPP2 STARD7 MGAT2 ASXL1 FOXK2 TUBB6 RPS19BP1 MRPL43 CHTF8 IPO5 STOM ATP2B4 KRT7 FGFR1OP2 SAFB STK4 VMA21 ZNF644 EIF3M CLTC GK5 FNBP4 UBE2R2 OGFR
BABAM2 WNK4 WDFY1 MON1B SF3B5 UBR5 MBD2 PPP6R1 GNL2 GLS GSS BCAR3 TIMP3 RBM12 SPINT1 GLRX3 SF3B1 STARD3 IMP3 IGFBP2 MARCKSL1 SYTL2 VAMP3 ZMYND8 SMAD2
ASB2 ITPRID2 DMD RRP1 RRP15 GPIHBP1 MYO1D MYD88 TAX1BP1 GFUS ATXN2 MTA3 SPNS1 PANK2 USP1 ITPR3 CCNB2 S1PR4 KLF16 STUB1 NUSAP1 NKIRAS2 TOB1 ARF5 CSDE1
SPCS2 AP1B1 RPL30 THRAP3 CDK16 LARP1B CCND1 TPM3 FAM120AOS CREBZF ELAC2 TOM1 ZFHX4 PRPF6 ZNF639 MBP RPS9 CEMIP2 CNOT8 GPA33 SLC39A1 PSMD8 RNF123 CCNA2 DOK7
TBL1XR1 HSPA2 EMB ZFP90 FBXO9 SLC16A1 RPS29 BRD9 UBE2J2 DHX38 PIP4K2C MYC EIF1 GALNT2 DOK4 SQSTM1 SLC3A2 BIN1 ATP5F1E ITGB5 AMACR GCAT CXXC5 ZPR1 SDHA
RBM47 STAT1 FURIN CHTOP PGAP6 LITAF STAT5A RIOK3 ADGRE5 DENND10 RAB1A FAM86B1 CCL20 RPS21 CAMKK2 SND1 GADD45GIP1 DMTF1 DDX21 NDUFB2 ROCK1 RPS23 PWP1 TPD52 TMEM254
FOXN3 ZXDC IDI1 RPL26 TNFRSF21 CD164 CNN2 SF1 PPFIA3 POLR2F AP2M1 TOB2 ULK3 PRKACA CHD6 IFT20 YIPF5 DGKD AGTRAP C2CD4A ESYT1 PTPN6 PHPT1 HDAC6 CALD1
CCZ1 ZNF44 RIC8A HNF4A DHRS9 PRELID3B SF3B2 BRI3 RTKN PRPSAP2 ZGPAT TMEM177 CIMIP6 NCLN ESD FSAF1 NUP88 MCOLN1 PLS3 DEFA5 RAB34 GOLM2 TRAPPC4 EPHB3 NDUFS2
RPS15 LAMB2 SELENON EIF2B1 LRRC8A MYL12B RPS3 FBXL6 USP11 FNDC3B POLE ERMP1 SUPT5H TSC22D4 DDB1 SLC66A3 ZDHHC7 CDC34 HNRNPL LSM4 CLDN2 FKBP2 TOX3 DGAT2 ZWINT
ELF1 SREBF2 GOLGA7 RPS11 DUS1L NUFIP2 DRAM2 MRPS18B ANGPTL1 TMEM11 DFFA LRFN4 ARHGAP18 TLN1 COXFA4L3 MTMR14 HERPUD1 SLC39A9 GRK5 PPP2R2A GPR107 RFC4 SUMO1 HSPD1 MRGPRF
RAB8A SCP2 TMED3 TOPBP1 HIC1 SIGLEC5 RCN1 NRBP1 SBNO2 TM7SF3 FAM156A MKLN1 TAF15 CCL21 DMAC2 DEF8 COPB2 CAPN13 PAM ADAMDEC1 ESRP2 RANBP2 BRD8 ATP6V1B2 DPH2
CEBPD EOLA1 NOL12 FOXO1 PUM2 TBC1D16 LRPPRC ZRANB1 ANKLE2 BAIAP2L1 RANGAP1 NUDT4 ORMDL3 SDC4 SPTLC2 UBE2B SUGP1 PRL SLAIN2 NF1 DCAF11 FAM27C CALM2 LGALS9C PIP5K1B
USP4 SUPT4H1 AZIN1 TTLL12 ACSL3 IPO7 EDC4 IL20RA CRKL MIIP PSEN1 SYNRG ELOVL1 CDH20 RAB11FIP3 HMCES FAM120A JUN SAMM50 B2M DDX27 UBE2C CRYBB2 STRAP WWP1
HBEGF HSPBP1 CRBN PIP4P1 SF3A2 HNRNPUL2 RBBP4 CFLAR VPS35L RPS28 POLR2C FNTA FBXW5 RCN2 ATF4 G3BP1 TRPC4AP TIMM50 PLK1 SERPINH1 H2AC6 MPDU1 LMO4 ARFGEF2 RPS20
MICALL2 RNF26 MYL6 PATJ RPL21 AKT1S1 MYO1A RACK1 AFDN LBH DCTPP1 TIMM23B ATP6V0A1 EPHB2 RFC5 POM121 MSH2 ATP13A1 STAU2 SH3GLB2 GLB1L2 RALY SZRD1 HSD17B10 AHCYL1
TBCD ANAPC2 SP1 CARMIL1 HMGCS2 GM2A BLOC1S1 G6PC3 MT1A HARS2 HIPK2 TAX1BP3 TM4SF4 SERINC2 GPRC5A METRN VPS39 MUC5B SKIC3 MEA1 TMEM138 CDH1 ECPAS HMGN4 HNRNPC
REXO2 RBM25 CCDC6 SAR1A MCPH1 AMPD2 SH3KBP1 TAF6L SAP18 BCL7B VAMP8 SLC3A1 MRPL41 RPL10 TSG101 ABHD12 GABARAP DENR LSP1 HERC4 SLC22A23 TRAPPC1 TSC22D3 UPF1 TMC6
COX6C MBNL1 DDOST PDZD11 GDAP2 MFSD6 LAPTM4A RPS19 PLCB4 JUP RBM34 C1orf116 ACO2 CD63 RDH13 VIPR1 SSRP1 BAD ACSM3 ATP6V1D TMEM245 DPYSL2 MKNK2 C5orf52 F5H697
C1QTNF3 RNF34 TMT1A NAXE DLD RPL15 MS4A12 PLCD1 CDKN1A DIABLO APEX1 HMGCR CTSB CAMK2N1 FGFRL1 ATF7IP PPP1R10 CASP7 LPCAT4 SPIN1 FXR1 RAB31 PDPR PEBP1 TMEM223
TMEM63B AP4B1 TMEM87A LMNB1 S100A11 COQ4 AHSA1 CDK5RAP3 RNF138 CDK6 B4GALNT3 GAD1 TRNT1 MAT2A RPLP0 ZDHHC6 POLM C8orf33 SNX9 MORF4L1 PNISR NAP1L1 TRIM15 TSC22D1 CLTB
ARRDC2 MARCHF6 SAPCD2 CLMN SLC25A25 KIAA1217 GCSH WARS1 ATL3 APPL2 ERGIC3 MAPRE2 DNAJA2 USP34 RPS5 AGPAT1 TTC38 RPL35A POLD2 USP40 CARS1 SLC35F5 TIMP2 RGS12 RMDN3
RAB3GAP2 KCNE3 COMMD3 ABCE1 LIMS1 YIF1B LIMK2 FASTKD4 PRAF2 METTL16 SCARB1 NUCB1 VIL1 XPO6 GATAD2A DMBX1 RAD23A SLC25A23 MTMR11 LPL MRPS22 LRRC75A PHYKPL ATG7 TJP1
ANAPC7 STIM1 CES3 TECR DSE PRRC2C TNFRSF10B TAS2R4 DLL1 SLC44A3 PPM1B SRI QRSL1 ZFAND3 PITHD1 FIBIN C3 CORO1C PIGS PPDPF RPL18 DRC4 GET3 WASF2 PSMB8
FAM170A P4HB RRM1 BCAS1 PTTG1IP CUL3 ARFGEF1 C2CD4B STK26 MCM4 SPTLC1 SLC38A1 ARGLU1 TMPO SUMF2 TRIM69 NECTIN2 CCDC39 ATP6V0D1 B4GALT4 ZFYVE19 NCOA4 GALNT7 GPS2 PAOX
DCAF6 ZNF586 EFEMP1 DLG3 LRP1 POLR1E URM1 ALAD SSB GCC1 PAQR4 ETF1 KATNIP TCEA3 TLE5 MRPL37 GSTP1 NASP CAPN5 AP3S2 APH1A CDC42SE1 MRPL4 MRPL51 NEDD4L
PHKA2 SEPTIN8 DTYMK ABCF1 PSMA6 LAMB3 GBP1 SEC62 SLC25A6 LRRC59 ISG20 NEO1 PPIL2 COA5 ZNF268 PTPN1 PCK1 ZNF638 TSKU TINAGL1 DST FXR2 CD34 LGALS1 LCN2
NENF PFN2 ST6GALNAC1 AKT2 POLR1D EHF HLA-DRB1 NDUFA10 HLA-DPA1 QARS SNAP23 ARL1 SMARCC1 PCNX1 CTBP2 PCSK6 ARHGAP5 EDEM2 EPS8L1 INPP5A TUBA4A SEC24A GSTO2 TERF2 MAP2K7
TMEM229B ROCK2 RCCD1 GAS6 CAND1 RAP1GDS1 SIRAL2 ODF2 PTEN STK38 SLC5A6 TIMELESS NOL8 CXCL16 EEF1A1 YTHDC1 CIAPIN1 SYAP1 DDX46 TMEM205 RBM38 ASS1 MCM7 HSPG2 LPIN2
KTN1 AFAP1 MYH14 MUC13 TMEM126B TNPO2 SUCLA2 SET BNIP3L UBA2 CCDC71 VKORC1 MLPH CRYBG1 TRMT112 LMNB2 HMGCS1 COL1A2 LSM14B RPS6 KLF3 ZMIZ2 PRKAG1 PCTP HIGD1A
CPSF1 TSC2 SLPI RAN FBXL18 RAB5C MTX1 FAM89B NT5C BCL2L13 NFKB1 AACS FOXRED2 PITPNA YLPM1 RSU1 NAPA RASSF2 PITPNM1 NHSL1 ST3GAL4 HNF1A GOLGA4 ARHGEF5 ERLIN1
SH3RF2 DAPK2 SH3YL1 DBF4 PSMD4 REPS1 CD22 HNRNPH1 KLF9 DEDD KLHDC4 THAP9 SMIM19 FNDC3A KRI1 SULF2 ARHGDIB FTSJ1 TLN2 HSPA5 SUCLG2 WDR6 TMSB10 LMAN2 CTNNBL1
PDCD5 PCCA MINDY3 MAGED2 MTHFD1 NCAPH2 IFITM1 VPS45 DERA CLIC1 NMT1 SMS VTI1B BRD3 LARS1 NSMCE1 TNFRSF1A PRSS23 MAP1LC3B EIF6 SMTN HMGA1 ATG16L2 SKP1 PPHLN1
PANK3 GRAMD1A FBXW7 BGN PCCB FA2H PHLDA2 PMPCB TMTC2 TAFAZZIN CPSF7 ERCC3 MYL9 FBH1 NUPR1 TPD52L2 MRPL57 EFNB1 RPL18A DNM2 SLC25A38 KPNA2 ATG9A SMARCC2 ACTN1
ACTR1A FUT8 OGT RBPMS GYS1 ARHGAP32 MRPS9 TPI1 ARFIP1 WDR36 PPIL4 HNRNPR CDC42BPB FDFT1 JMJD4 NBAS PPP2R5A MSRB2 HDAC7 DKK3 GNA12 TRIM47 POLR2G TRAPPC11 DDAH1
PAK4 SDF2 LSM3 ARSA RPL6 ANKHD1 TTC4 SERF2 TUSC2 IKBKB PRDX1 RPN1 TRIM2 MISP C1QL3 PTP4A2 GJB1 NEDD8 CD4 FAM3A N4BP2L2 DPH1 SLC67A1 PPP2R2D SLC9A1
CDS1 SEPHS2 LONP2 MFSD11 TMEM54 LETMD1 EPB41 DYRK2 DROSHA TMEM9 SLC35A4 VPS4A NOP16 MIDN UBTF FNDC4 ACOT7 KCTD3 FKBP9 SPCS3 SAP30L FOSL2 NDUFAF3 PAWR SLC2A1
NANS NDUFV1 PCGF3 ARHGAP4 PSMC3IP MKI67 DHX9 CDC42EP1 ILF2 RUVBL1 ZNF623 SERP1 TNFAIP3 S100A16 AAAS SRSF6 PPP2R5C NARS1 PPP1CB AKR1B1 SETD2 SLC39A7 CHURC1-FNTB RALGDS CPNE2
GNB2 SAT1 PRPF8 COPA HMGB1 UBE2O CALU STX7 POC1B CSTF2T BCL2L2 PCNA TANC1 HPSE NOC2L TBL1X CDC42EP5 NBL1 BCAM RAB11FIP1 STX16 NEK9 GPR108 IFITM3 CD55
CLN3 LDHA NOL4L BAIAP2L2 SORBS1 KAT5 EIF4A3 ARRDC1 DUSP22 CYCS B4GALT5 ZSWIM8 ITGB1 DHTKD1 ECE1 MAPK1IP1L CYP2S1 TRRAP CCNDBP1 RIPK2 EIF3J SQLE NR2F6 MIER3 ANKIB1
GTF2E2 ENOSF1 H2AZ2 PLAU AP1M2 EIF2B5 PDPK1 AEBP1 CAD RNF13 DNM1L PKDCC TRMT2A DNAJC19 KPNA3 RPS27A TMEM35A FABP1 TOP2A TTYH3 YARS1 SYS1 AGPAT3 DDX23 ATP11B
LBR BZW2 DSG2 SORBS2 TRA2A HNRNPU CD2BP2 GAA ACSF2 ESAM HDAC1 STYXL1 SS18 OLA1 CDK18 PSMB2 TXNDC15 SPR MSH5 NFAT5 GNG10 FABP5 RPL36AL SLC17A4 GGA2
MCCC2 MAPK1 LRRC45 ST6GAL1 TM7SF2 SNHG16 OVOL2 MYRF DDT SERPINA3 TNRC6A NET1 SNRNP200 INTS1 PARVA UQCRC1 BTG1 DDIT4 C6orf58 TMOD3 IL13RA1 GALNT12 FNIP2 DPYSL3 RARS2
EIF3G MALL RHNO1 RPL36 TTC12 IGFBP6 LUC7L2 TPD52L1 TUBB4A UNG RXRB TSR1 REG4 NDUFA13 YWHAE INF2 MACROH2A1 ZZEF1 MARK3 CNOT3 CD300LF RPS26 SHMT1 DTX4 GNPAT
HSD17B14 OGFRL1 TFG PEPD SEC11A COPS5 KIDINS220 ASL EPG5 STT3A TIPARP JUND TMEM80 PKP3 PRKCZ POLR2H GCNT1 CLINT1 ABCC1 CCDC32 ERBB2 REG1A PLAAT3 NPEPPS JAGN1
CHD1L DPF2 MYBBP1A GLYR1 NAGPA RSL24D1 LONP1 PIN1 SMARCE1 CHPF ZDHHC16 AKIRIN2 BAG6 SPNS2 ZFX SCARB2 SLCO2B1 ISG15 HMGCL HLA-A MRPS30 SEC23B AOPEP RYR3 RPS7
GPNMB NOP53 ERN2 NUP93 TRIM38 CHMP1A CRABP2 EMC10 CLIC4 ACIN1 SLC35F2 SDC2 TTLL3 FAM53C TMEM109 ZNF83 NOL10 SFRP4 TMA7 COX16 CA13 PRKAR1A DYNC1I2 RPN2 MAFG
HOXB8 ACTR2 FAF2 ARHGEF1 H2AX MRPL19 ERP29 METTL6 AHR OSBPL1A PIAS1 PPP4R1 TRIM37 JPT1 CYTH2 UQCRFS1 TCOF1 KDM1A CCAR2 ENPP4 AMFR RASA4 SPRY2 CENPF CHID1
SLC25A11 HACD3 BCAR1 NECAP1 VPS26B PHIP RRP7A SCAMP2 PRPF19 KHDRBS1 LRRC41 CAT DDR1 DNAJB6 EHMT1 SGPL1 MGAT1 TXN GNL1 TBC1D1 ADPGK EEPD1 PAK2 TPMT PHC1
SRSF4 GSK3B SEC31A SPCS1 AP4M1 RNPS1 LMAN2L SNHG32 GCC2 AP1S2 TPCN2 WRNIP1 STX3 XPO1 AATF NECAP2 OGN DNASE2 IFRD1 SPRYD3 SPATA6 ARHGDIA SQOR DDR2 PDHB
SCRIB BAG3 RNASEH2A ANXA1 SLMAP SRD5A1 DVL1 CDKN2A BATF2 ALKBH7 PPA1 RFPL4A DEPP1 KIF2C GNA11 DDX17 FAM162A PHF3 HSPA9 ANAPC13 CPT1A ZNHIT1 CCNC EXT2 U2SURP
ADGRL1 AZGP1 HSPA8 SGCB PLXNB1 COL4A2 TIMM17B CD320 QTRT1 CDCA7L ZMYM2 CDH11 KDELR2 TTC19 ZBTB7B DHX15 DCUN1D5 RANBP3 RPLP2 SORBS3 HNRNPA1 STT3B PSMD9 NUP62 KIF1B
OCIAD1 TMEM94 RAB22A DNTTIP1 GSDMB CTDSPL UPF2 GDI1 JCHAIN NOP2 CCT4 CLCA1 EPRS1 TFF1 HDAC4 GGH WHAMM BLTP2 PTPN9 KLC4 NT5C3A TARS2 MAX RER1 AP1M1
PYCR1 ARLN ZYX WSB2 KRT18 ZG16 PSMF1 ANKRD13D REN AUTS2 SEC63 DAPK3 POLR2A MAPK9 SLC7A7 GIT1 CENPV PDCD4 GTF3C5 VDAC3 MAP2K2 NEK10 IGF2 PAFAH1B3 ARID2
ETV4 LRIG1 PPP1R1B PCDH18 MIF LENG8 PTP4A1 ABHD3 SMARCA4 SRCAP ENGASE EIF2AK1 LAS1L CAPN7 WBP1 TMEM147 SLC12A7 PEX11B RPL28 SLC20A1 UFD1 POR PRPF3 ZBTB17 RTRAF
CISD3 BACE2 KEAP1 EPHB4 ATP1A1 HLA-DQB1 MMP1 IPO4 BUD31 TIAL1 SEMA4D DMPK VSNL1 AZI2 DHX33 SLC61A1 COPS7A TMEM141 ZC3H13 NCBP1 HOXB7 PRXL2B ANO6 NDFIP1 TRIP12
NCOA6 OSBPL2 TWNK PRSS1 IQGAP1 MACF1 ESRRA HGSNAT STAG1 NOSIP RNF130 BSG TLE1 DIP2B SRP9 MED24 SMAP1 PDIA3 PPWD1 SRSF3 FBXO42 CTHRC1 TAF7 DCBLD2 PDIK1L
BTNL9 HNRNPDL ATG16L1 ELAVL1 SPPL2A CSTB JMJD6 ACAT2 CST1 ARIH2 ANXA2 DBNDD2 LRRC61 ATP6V0E1 STOML2 SOS1 N4BP1 TTC27 RERE RTN4 B3GALT6 SH3BGRL PTPN4 HGS HADHB
WIPF2 WDR11 ARFGEF3 CARM1 GYG1 OCIAD2 WNK2 SSR3 SIGIRR SH3D19 WDR33 C1QB ARL6IP4 CARS2 ARPC1A ARSL CPD WDR24 SARS2 MYO15B LY6E RNASEH1 PDE9A FGFR4 DUOX2
ETS2 PPIF CAB39 DUOXA2 IFT57 ARID1A SIRT2 TIMM17A FUCA2 SZT2 PDCL3 SLC20A2 FAM114A1 PPFIBP2 ZNF7 GET4 PRPF31 KIF1A PHF11 SLC35H1 ZMPSTE24 BANF1 CDHR1 HDAC3 DNASE1L1
KIF5B GNPTG RPS4Y1 FBP1 YIPF2 NFE2L1 CYBRD1 RUSC1 SNRPC LIPG CD99L2 FASTKD2 ALDH1A1 AP1G2 SUN2 PPFIA1 PAPSS1 MYO5B C1QC HSD17B2 NKX2-3 FADD TMEM123 RPL37A SNU13
POP7 CAPZA1 SEM1 ZSWIM9 PRPF38B SLC37A3 SNX11 UBE2L3 OGFOD1 CYB5R3 ARPC5 PAQR8 EIF3H RBFOX2 SEPTIN11 CKAP2 RBM4B COL5A2 KATNB1 DYNLT1 COPS3 PPIA SDCBP2 PVR ATP2A2
POLR3B FBXO34 GTSE1 DESI2 PCID2 MTO1 ACACA KLHDC10 PPP2R1A NOL6 KLHL21 TEAD4 THY1 WASHC5 MOV10 ARPC4 TAP1 RPL27A PRKD2 ORC3 GBA2 SLC44A1 SLC37A1 PBX1 PDHA1
OCLN NDST1 NDUFB10 MED1 SRPRB IARS1 CASK RAB5A SEPTIN7 SLC44A2 KPNB1 PATL1 FN1 MED16 LSR GSKIP MGLL RALB MROH1 DPH5 EPHA2 NUCKS1 LEFTY1 GOLGA2 ARHGEF40
MS4A6A UBXN6 CDK2AP2 RPL11 TSPO TGIF1 RPL38 SMCR8 ABCA7 FBL AK2 SYNCRIP BTD GPSM2 DIDO1 LAMB1 TXNRD2 ATP11A PRSS3 DGCR2 SPON2 NPLOC4 COPS2 MRPL3 ATXN2L
COX4I1 PPIP5K1 MOAP1 PCK2 BLMH SHROOM1 CPSF4 MDM4 TCF7L2 MICAL3 TRPM4 STEAP2 GIPC1 CLDND1 SART1 NHEJ1 CBX3 TSLIG1 ELOB DPP9 C12orf43 ZNF598 BCKDHA LOXL2 TMBIM1
TGFBRAP1 FMR1 MTPN HARBI1 RAD21 RALGAPB PLEKHJ1 LAPTM5 TRERF1 TSC22D2 SESN2 YWHAH FOSB BCL2L1 EIF2S2 ITSN1 CNOT1 SLC31A1 PLXNA1 NBR1 EIF3B EPSTI1 ACTA2 FGD5 CCNI
UCK2 HEXB MED12 DUS2 TOP1MT BIRC3 WIPI2 SDHD ZNF652 CEP250 HOXB6 PSMA7 BPTF NDUFAB1 DHRS1 MDM2 PEX2 CNPY3 CTSD CD59 SGTA MAPKAP1 H1-10 GPI ADH5
NOX1 CFH EEF1A2 CEACAM6 TFCP2 COX7C NPDC1 DAB2 ARRB1 NUDT16 SINHCAF DRG2 USP38 CDC16 MGAT4B UBAC2 PFDN1 NFKB2 EIF3K NNT CCT5 SMPDL3B POTEM IFI27 ASXL2
PTPRA TRIM14 ZFP36L2 CASP1 LARP4B MTDH TAF12 KIAA1191 EIF4A2 SHROOM3 POMP AMT EIF3L CAPRIN2 GPKOW MDH1 ENAH CAPN10 UBAP1 ATP9B MYDGF TALDO1 DMBT1 POMT1 IRF7
FXYD6 UQCRQ ZNF511 HDAC2 NGRN TRAF7 ZCRB1 ATP5PB QRICH1 RNF40 UBE3B COPS6 MAN2C1 TMEM127 OXR1 GPT SLC27A4 POLR3H RNF103 CFL1 RUSF1 PIGT ZNF668 TMEM266 POF1B
NUP153 AP1G1 ZNF503 RETREG2 MARF1 IRF3 SYNPO2 HSPA4 EBP RAB5IF SNRNP70 PFKM PLP2 NHP2 PDLIM7 DHX30 MAST2 CKS1B ALDH18A1 TMEM176A CST3 IL10RB DDX19B VPS25 LRP5
SPTAN1 TIA1 CDC20 CNN1 NUP54 KYAT3 RHOBTB1 APP ABI1 MPZL1 SLC25A39 ACAD9 FEN1 PI4KB ITFG2 INTS10 ZFP36 FSTL1 GLIPR2 GTPBP2 HSBP1 ASCL2 TOX4 TP53I11 MAP7D1
UBA52 WHR1 PCNP BMP4 DENND2B MBD3 LAGE3 RPS6KA1 NIPSNAP1 HLA-DPB1 TMCO1 WSB1 SERPINE2 RSAD1 NUP133 NOP14 COG4 TES CCDC25 SELENOT C1orf35 NOTCH2 CTAGE4 ARHGEF17 MFGE8
PLBD1 IMMT GIT2 DKC1 DNAJA1 CHD3 NIT1 TRIOBP TTC39A CUL4B TRAPPC5 NHERF4 SVIL SLC45A4 SEPTIN10 PES1 PSMD7 UFM1 UBN1 C6orf62 KLHDC2 MED4 CDK4 PLEK PMF1
C11orf24 UQCR11 ADK MCRIP2 PIGX MED13L GREM1 TMEM248 ARHGAP17 UGDH RPS14 NBPF6 TMEM204 PURB ILK ARHGAP35 STING1 LMF1 FCGBP ANO9 TM4SF1 ATMIN CXCL2 IL2RG PAFAH1B1
GFPT1 CHN2 MLXIPL TEAD3 IRAK1 SDCBP TPCN1 ID3 SFT2D1 KIF21A PCDH9 URGCP EPAS1 POMGNT1 IGFBP4 GGPS1 UACA RPA1 CENPT NUP205 TXNRD1 MSL2 MYO1B IL17RC CMTM4
ATP5MC3 SIDT2 PLIN3 CMPK1 GPAA1 ITPRIPL2 HMGXB4 FAM168B UBA1 RAB25 BBS1 HACD2 TRABD2A SYNM ATP9A SLC25A12 MAP1S FKBP11 LARS2 RAB1B SRSF1 COX6A1 CDR2 RCOR3 PAPOLA
VAC14 SLC17A5 EIF3F PNN E2F3 PTBP1 DCAF7 LCMT1 RNASE1 USPL1 DECR2 SOX4 UXS1 DHX34 RBM22 SGK2 POLR1B CHCHD2 SETD7 OAS1 KIF22 POLA2 SDF4 ZFAND5 AEN
MAGI1 ABLIM1 RNF167 RNASEH2C STAT4 CXCL14 BIRC6 AKAP9 UGP2 MSMO1 GOPC UCKL1 SMC1A PSME3IP1 CCDC93 ZNF12 MED27 AAGAB DCTN5 TUBG1 TNFRSF1B WBP2 MSL1 HNRNPM UBE2D2
SCO1 GSE1 INPP5K CEACAM5 PRDX2 PCM1 TP53INP2 ATP5F1C IFI35 ZNF24 SH2B1 POLR2I LGALS4 ADPRS TSN UGT2B17 ACTN4 DSP LIMS2 GLUL DEFA6 NUP107 IFIT1 ELL3 CD68
DDX49 GTPBP6 DDX18 FDPS DHX29 SUSD6 ATP5ME NAXD RAB11B DAP3 JOSD1 ARMCX3 NOAZFP THEM6 FBLN1 PIK3C2A IER3 TBCE MRTFA ATP1B1 TGOLN2 PKP4 TMEM230 IQGAP3 STK11
YY1 KLHL9 MBD1 TCEA1 BSPRY PPP1R2 ITGB1BP1 TSPAN6 LARP4 WDR18 ERI3 HERC2 RRP1B BET1L RPS8 ESYT2 SMAD1 ATF6 INO80D GNS DIPK1B ETV6 C19orf48P NRIP1 NDRG1
EXT1 ST3GAL1 CSNK1E NFE2L3 ENG BCL9L PRKCSH NAE1 TSPAN15 U2AF1 STAT3 ZNF28 BCL2L12 COX7A2 RIMOC1 FUT2 C5orf58 ACAP3 RBM10 PABPC1 LAMA5 TRIM29 ARHGEF2 FBXO32 MECP2
SLC7A6 S100A4 GNAI2 GALNT10 PALM2AKAP2 MCTS1 COIL UBE2D3 MADD GABARAPL3 DPP4 APMAP TPP1 RAB15 ELP2 PCBD1 ATM NDUFA11 TNC YWHAB SLC44A4 ZKSCAN1 NOA1 KDSR RPA2
FOXD2 SLC39A4 MARCHF5 SLC16A3 SP100 CXCL8 VCP ARAF CCDC50 VDAC1 HERC1 LPCAT1 QSOX1 EIF3E TNFSF10 NR1H3 STX10 KMT2C TRIM28 PBLD STAMBP CTDSP1 BFAR HACL2 ILF3
DHCR24 NDUFS3 ENTPD6 TENT4B RANBP10 VMP1 POLE3 ST6GALNAC6 UCP2 GOLM1 TMEM179B RAI14 DAG1 EIF2D TUBA1B PLEKHH1 HCCS FHIP1B RHOA SPRY1 COX11 E2F6 TDP2 PDS5A RHOT2
TOR1A TIMCC UBFD1 TMEM208 CSNK2A2 CLCN7 MRPL47 F11R MED13 RPS13 UBE4B CASP4 RFC1 SNX6 CHMP2A PLEC CD82 LYZ RHBDD2 SSR4 SIPA1L2 RIOX2 LETM1 CPSF6 CIRBP
SELENOS G6PD MAP7 MED17 NEBL PEX26 PIGU AIMP1 UBE4A TSSK6 TROAP SF3A3 CD47 IFNGR1 UNC119B PELP1 TK1 SIAH1 CCNQ NSF CLTA PJA2 CUL1 NDUFA1 FBN1
CDKN1B NUP98 COX5B CFAP298 ATP1B3 FTH1 PKM SLC35E2B SPATA20 EYA3 GUK1 SOD2 OSTF1 NIPAL3 GNG5 SH3BGRL2 EBNA1BP2 PSMC2 TULP4 JUNB GJA1 PMP22 SPRED2 DCAF8 SUZ12
H1-0 NR2C2 APOBEC1 ELF3 S100A6 RPL27 ITPA ATP5PO HAX1 SPDYE3 TRIM8 MAGT1 B1B108 PPA2 CHD4 C11orf58 SNRPD2 PRPF4 ARHGEF16 PPRC1 MED14 MKRN2 MRPS2 ABTB1 S100A14
ADAM15 SRSF2 NDC1 NEURL1B SUOX PRCC SLC41A3 ARHGEF10L SNX12 SLC29A2 PNRC1 DCAF15 CALCOCO1 COL6A3 ARMC6 POLR1H IDH1 GPR15LG CLDN7 NIF3L1 TMEM62 SIAE ANKRD27 NXF1 PROSER1
RAB5B DHFR GTF2I MANBAL XIAP PPCS NBEAL2 UBAP2L VAPA TEX261 TAOK2 MACROH2A2 SOX7 PLEKHG6 NDFIP2 SMAGP CREB3 HSD17B11 SCNN1A CHD2 LTAP1 EIF3I FAM111A CCAR1 VWA1
VPS26A ENY2 ACP1 SLC1A4 RPS6KA4 COX7A2L PABPC3 VASP NSD1 EIF4E TMEM69 ALDOA POP5 ADGRG1 DCTN2 EXOSC1 GFAP ACTR1B DNAJC5 SMARCB1 HID1 TBC1D13 TST SYDE2 ATP2B1
RHOG SMAD6 SUN1 PSIP1 UHRF2 EML2 PHLDA1 CNN3 DTX3L ANXA11 LRPAP1 CMTM6 WDR82 MAML1 RPL23 CIZ1 RASA1 KIF3B NDUFB11 POLR3D SYNJ2 TMEM131 ARID5B JADE2 IFNGR2
FOXM1 METTL26 RBM23 SF3B3 PIM2 MIB2 PISD SYNGR2 CA2 BRD7 BSDC1 GNG12 FMOD EEF1D MTMR3 DPH7 CYBA EMILIN1 PRSS8 GTF3A CHERP CATIP CLDN12 GSDMD POSTN
BDNF CSTF2 CYP3A5 DAP CLIP1 ATP5MG RAB18 MIDEAS PHB1 STK25 SIAH2 DHRS11 CACUL1 TKFC UAP1 TNS1 ITGAV SEH1L RUBCN TCF20 XRN2 CMAS FXYD3 HADHA ELMO2
IMPDH1 PPIB EIF4G3 MDC1 STAG2 IQCE EIF2B2 ELF2 SMPD4 EPHX2 MMP19 CD44 MRPL42 TMEM176B C11ORF48 CD74 CAMSAP3 PGM1 EXOC2 SNRPD3 ERLEC1 PAF1 UBXN11 AFAP1L2 DSTN
ECH1 GPD1L TMEM63A TUFM RBM42 ARPC3 HSPB8 MLH1 TTC17 EFHD2 PNPO MUC12 RPL23A LIPA RNF4 LAMC2 ADSL ASAP2 PRKAR2A SRSF9 CREG1 KDM3B XPO5 TADA3 NEDD9
KLHL22 ACAA1 AAK1 TNS3 RPL7A ATG5 PIK3AP1 UBE2J1 MMS19 RAVER1 PLAC8 TCTN3 NKTR TIMM8B AIP MRPL13 FGFR1 TRIM27 NIFK BRWD1 RAB10 DAZAP2 CTNNA1 TXLNG ATP5F1D
CSRP1 PTPRH CTPS1 CNP SLCO4A1 DHX40 NME8 EIF4G1 ADCY3 CFL2 CABIN1 BCCIP GALM FAM13A MBTPS1 DDAH2 ACADVL CSGALNACT1 FAM219B RBM8A SF3B4 NFATC3 PDZD8 POGZ SLC60A2
CDKN3 TGFBR1 BOD1 SUB1 PSPC1 SKIC8 SCAMP3 ERAL1 GTF3C2 PCBP1 IGF1R INPP1 UBB SIVA1 MKKS C4A EFNA1 TRAPPC10 GUSB ISCU DUT LOXL1 TICAM2 STK40 AARS1
GPRC5C SLC25A19 PGPEP1 POLDIP3 EGR1 CNTD1 SACM1L CSNK1A1 AKAP10 SIGMAR1 STX5 OSTC XPNPEP1 DHDDS CD36 RNF43 ATF5 ZFHX3 MIPEP LMAN1 NLN WDR26 MUC17 TMED2 ENTR1
SAXO1 CPSF3 COX19 PREPL THBS2 RPLP1 RNF220 AXIN2 GDE1 UQCC1 PEX19 MCM3 COXFA4 MAPRE1 ORMDL2 HNRNPA2B1 CD9 FOXK1 COQ8A DSC2 SBNO1 STX4 TOM1L1 GAK MRPS6
METTL17 HMGXB3 TNFAIP1 STAT6 PRNP MMGT1 FLOT1 STMN1 MTA1 JPT2 PIGV PLPP3 TRIB2 GLO1 UNC93B1 TMEM219 FXYD5 TNIP1 CACNA1D TIMM10B IER2 SMAD3 CPAP CXADR SLC25A20
FLAD1 SARAF MFSD2A MPZL2 EMC1 GPX4 ECHDC2 RPS4X CTSZ PIH1D1 CNTNAP3 SON BCS1L MRPS5 FAT1 DNAJC3 LASP1 RAP1B TRAF2 NIBAN1 HDDC2 LPP CMTM7 SLC25A3 TBCB
GNAI3 HS3ST1 MARK2 NAB1 BCAP31 CD46 MRPL15 UBP1 AKR1C3 TIMP1 CUL7 DRAP1 SPINK1 GOLGB1 NELFB SLC39A8 TEX28 MCM2 BCAT2 PLA2G2A LUC7L3 GHDC COX6B1 PSMD11 SLC26A3
COX17 FARSA LRRC20 ASAP1 UTP18 AP2S1 TMEM165 RAPGEFL1 UTS2 CDCA8 CCND2 CTSK PTBP3 IRF6 YJU2 GSTK1 APLP2 WNK1 TXNL1 PI4KA ACAD8 MATR3 PTDSS1 VAT1 APOL1
TNPO3 RPL17-C18orf32
